Organism: Danio rerio
Source: ZFIN single-gene phenotypes, by affected structure or process
Aspect: biological process
Further genes annotated only to more specific terms: 373

Genes whose perturbation gives this phenotype (14):
- acvr1l (activin A receptor, type 1 like): (disrupted) acvr1l<tm110b/tm110b> ZDB-PUB-080309-9
- ambra1a (autophagy and beclin 1 regulator 1a): (disrupted) ambra1a<ia35> + MO1-ambra1a ZDB-PUB-200423-6; (disrupted) WT + MO1-ambra1a ZDB-PUB-200423-6
- ambra1b (autophagy and beclin 1 regulator 1b): (disrupted) WT + MO1-ambra1b ZDB-PUB-200423-6
- atp1a1a.1 (ATPase Na+/K+ transporting subunit alpha 1a, tandem duplicate 1): (disrupted) atp1a1a.1<m883/m883>; twu34Tg ZDB-PUB-120105-83
- atp1a2a (ATPase Na+/K+ transporting subunit alpha 2a): (disrupted) TL + MO2-atp1a2a ZDB-PUB-070504-2; (disrupted) TL + MO1-atp1a2a ZDB-PUB-070504-2
- cd248b (CD248 molecule, endosialin b): (process quality) AB + MO1-cd248b ZDB-PUB-190828-7
- gata4 (GATA binding protein 4): (disrupted) WT + MO3-gata4 ZDB-PUB-070920-17
- gata5 (GATA binding protein 5): (disrupted) WT + MO1-gata5 ZDB-PUB-070920-17
- gata6 (GATA binding protein 6): (disrupted) WT + MO1-gata6 ZDB-PUB-070920-17
- pard6gb (par-6 family cell polarity regulator gamma b): (disrupted) WT + MO1-pard6gb ZDB-PUB-081001-10; (disrupted) pard6gb<s441/s441> ZDB-PUB-081001-10
- rtf1 (RTF1 homolog, Paf1/RNA polymerase II complex component): (arrested) rtf1<kt641/kt641> ZDB-PUB-070907-8
- slc8a4a (solute carrier family 8 member 4a): (disrupted) TL + MO1-slc8a4a ZDB-PUB-070504-2; (disrupted) TL + MO2-slc8a4a ZDB-PUB-070504-2
- supt6h (SPT6 homolog, histone chaperone and transcription elongation factor): (arrested) supt6h<sbu2/sbu2> ZDB-PUB-070629-6
- zfp36l2 (ZFP36 like 2 zinc finger CCCH-type): (process quality) WT + MO1-zfp36l2 ZDB-PUB-240207-1

Phenotype: embryonic heart tube development
The process whose specific outcome is the progression of the embryonic heart tube over time, from its formation to the mature structure. The heart tube forms as the heart rudiment from the heart field.
Identifier: GO:0035050
Parent terms: is a tube development; is a epithelium development; part of heart development; part of embryonic organ development
Child terms with annotated genes: embryonic heart tube morphogenesis (378); heart rudiment development (9); embryonic heart tube elongation (3); embryonic heart tube left/right pattern formation (27)
